# acromesomelic dysplasia 4

Organism: Xenopus tropicalis
Source: Alliance of Genome Resources disease annotations
Evidence codes: IEA electronic annotation

An acromesomelic dysplasia that is characterized by disproportionate short stature due to mesomelic shortening of the limbs and that has material basis in homozygous mutation in the PRKG2 gene on chromosome 4q21.

Associated genes (1):
- prkg2 (protein kinase cGMP-dependent 2): implicated via orthology, IEA based on PRKG2 (Hsa)

Identifier: DOID:0081238
Synonyms: AMD4
Parent terms: is a autosomal recessive disease; is a acromesomelic dysplasia
